# developmental and epileptic encephalopathy 104

Organism: Caenorhabditis elegans
Source: Alliance of Genome Resources disease annotations
Evidence codes: IEA electronic annotation

A developmental and epileptic encephalopathy characterized by developmental delay in the first few months of life and drug-resistant focal and generalized tonic-clonic seizures that has material basis in heterozygous mutation in the ATP6V0A1 on chromosome 17q21.

Associated genes (3):
- unc-32 (V-type proton ATPase 116 kDa subunit a 1): implicated via orthology, IEA based on ATP6V0A1 (Hsa)
- vha-5 (V-type proton ATPase 116 kDa subunit a 2): implicated via orthology, IEA based on ATP6V0A1 (Hsa)
- vha-6 (V-type proton ATPase 116 kDa subunit a 3): implicated via orthology, IEA based on ATP6V0A1 (Hsa)

Identifier: DOID:0070390
Synonyms: DEE104; early infantile epileptic encephalopathy 104
Parent terms: is a autosomal dominant disease; is a developmental and epileptic encephalopathy
